# detection of mechanical stimulus

Organism: Danio rerio
Source: Gene Ontology annotations
Aspect: biological process
Evidence codes: IBA biological aspect of ancestor

The series of events by which a mechanical stimulus is received and converted into a molecular signal.

Genes annotated directly: involved in, IBA (5):
piezo1, piezo2b, pkd1l3, pkd2, pkd2l1

Further genes annotated to more specific terms (15):
- cdh16 (cadherin 16, KSP-cadherin)
- chrna10a (cholinergic receptor, nicotinic, alpha 10a)
- chrna10b
- lhfpl5a (LHFPL tetraspan subfamily member 5a)
- lhfpl5b (LHFPL tetraspan subfamily member 5b)
- myo6b (myosin VIb)
- myo7aa (myosin VIIAa)
- pcdh15a (protocadherin-related 15a)
- tcap (titin-cap (telethonin))
- tmc1 (transmembrane channel-like 1)
- tmc2a (transmembrane channel-like 2a)
- tmc2b (transmembrane channel-like 2b)
- tmem120aa (transmembrane protein 120Aa)
- tmem132e (transmembrane protein 132E)
- tomt (transmembrane O-methyltransferase)

Identifier: GO:0050982
Parent terms: is a detection of external stimulus; is a detection of abiotic stimulus; is a response to mechanical stimulus
Child terms with annotated genes: detection of muscle stretch (1); detection of mechanical stimulus involved in sensory perception (14)
